Transcription factor: ZNF471 (zinc finger protein 471)
Species: Homo sapiens
Database: ChEA3 tissue library, all tissues
Content: genes co-expressed with the factor in samples of this tissue

Co-expressed genes (300):
FBXO15, FAM228B, INTU, CFAP69, FRK, NOPCHAP1, RPAP2, CCDC169, CCDC122, AL023806.1, ZC3H11D, ADAM32, HTN1, TIGD1, CCDC125, MIPOL1, ERVW-1, MTRFR, KCNV1, NXNL2, B4GALNT2, WTIP, CLN5, KIAA1328, AC008072.1,
AP002962.1, SPTLC3, KYNU, INO80C, ZNF37A, WDPCP, TMEM212, TRAPPC3L, TPH2, EFCAB3, SZT2, ADAMTSL3, ZNF670-ZNF695, CCDC144BP, ATP10B, FAM241A, SPATA6L, RP11-455G16.1, ACOT11, ASB3, SRD5A1, IGFL4, TEX9, FGF13, PGBD2,
ROCK1P1, CYB5R5, RP11-749H20.3, DYNAP, CYP46A1, OLA1P3, MYORG, CCDC30, REXO1L1P, EPPIN, XRCC2, ASTN2, SHISA9, POTEC, ASPA, TTC7B, RP11-536C10.3, CYB5R4, AKR1B15, TMEM182, FSIP2, ZSCAN30, GSTO2, FCRL5, ATXN3,
RP11-307A17.2, PCSK5, LINC02898, SLC22A25, ARHGAP28, TOGARAM2, TMC2, ZNF445, ZNF37BP, DDHD1, MCF2L2, GOLGA2P5, FOXD4L5, ODF2L, FAM47E, ATP9B, NEDD4, SULT1B1, APOL4, MYLK3, OR11A1, SFT2D2, HELB, UNC80, TCAF2,
LDHAL6CP, PCDHA4, EFCAB6, LHFPL5, ABCA9, ASB4, STK33, CAPS2, ZNF280D, EFHC1, CDKL5, KCNE4, CCDC144A, HLA-L, GNRHR2, TTC34, RP11-574M7.1, POU5F2, RASEF, IQCF3, TEX35, SPINK9, SLC14A2, UTS2B, GPR137C,
CCDC144CP, TPTEP1, SLFN12L, CYSLTR1, BLOC1S6, SCART1, PKD1L2, WHAMMP3, ABCC9, RP11-10O17.1, XAF1, RP5-1000K24.2, SHC4, RP11-124L9.2, TPCN2, GLIPR1L2, ALG11, HSD17B2, ANKLE1, PRDM7, ZNF519, RP5-1063M23.3, INSL6, HNRNPA1P54, CCDC90B,
AP4S1, ATP5F1AP10, CTD-2554C21.2, RP11-153M7.3, TMEM45A, GTF2IP7, CMSS1, RDH16, KIAA2012, OPRM1, ZBTB8B, PDE6A, RP11-484L7.2, EFCAB12, FTO, C4BPB, TCF23, LINC00680, HTN3, GALR1, REL, DNAJC10, EYS, ZNF780A, RP11-646I6.3,
CFAP54, TCTN1, SULT1C5P, HTRA4, SLC9A4, ALPK1, CECR7, KCNMB1, NUDT9, EPB41L4A, OPA3, ZDHHC15, CCDC162P, MORC4, KLRD1, PRDM5, UGGT2, HLA-DQA1, DPY19L2P2, ZNF233, TRIM4, ZNF621, HMGB1P25, RPS6KL1, PPIAL4G,
PUS7L, CEP43, RP1-76C18.1, C2orf92, LCLAT1, AC024560.3, MBD5, MPV17L, FER, PGM5P2, CCDC127, STMND1, CYP3A5, CSTPP1, NPFFR1, CCDC171, ANKRD20A3P, MAB21L3, CLLU1, ZNF480, CFLAR, KIR3DX1, CGB2, TMEM192, PPP5D1P,
MGAT4C, RSPRY1, FOXL2NB, RGSL1, C12orf60, KPNA5, LECT2, SLC35E3, SBSPON, OPHN1, RP11-453N18.1, ANKEF1, CA5B, BMS1P17, CTD-2311M21.2, BCAS4, WFDC1, C2orf81, CATSPER2, EML6, PLEKHA5, C4orf36, TFPI, AL354822.1, SMAD2,
ANKRD36BP2, DNM1P51, HERC2P4, RP11-74M13.4, ZNF470, CRYBB2P1, DMAC2L, C12orf76, MRPS5, SPAG11A, DMAC1P1, EFCAB5, PATE4, ANKRD20A8P, CYP27C1, RP11-504P24.3, AC007875.2, RP1L1, KLF8, ARL17A, RP11-47I22.4, SLC27A5, TBC1D32, TMEM106B, RP1-59B16.1,
RP11-9J18.1, CNTNAP3B, RPS6KA5, OPRD1, RP11-551L14.4, ZNF716, SPATA31D4, ZNF793, ZNF702P, CACNB4, CATSPERB, SFXN2, LSM3P2, ZNF124, RP11-15E1.6, CEP112, RPS4XP5, CATSPERG, ZNF382, DRC8, HCAR1, RP11-169L17.3, CSPG4P12, POLR1HASP, OR2T3
